gga-miR-1774
Gallus gallus, miRDB v6.0

Method: targets predicted by MirTarget, scored from 50 to 100; a score above 80 is most likely real

Predicted targets, score 80 to 90 (44):
ACCSL, ASXL2, BRWD3, CA5A, CALN1, CDCA2, CFAP52, CHFR, DCPS, DESI2, DNAJC11, ELAVL4, ELOVL5, EXTL2, GAB2, GET4, GLCCI1, HDX, HRH1, IST1, KIF15, KLF12, LATS2, LOC101752065, LOC428541,
MAIP1, NSMF, P2RY10, PAXIP1, PLEKHG7, POLL, PRKAR1A, PRR15L, RFLNB, SERBP1, SERTAD4, SGK2, SLC27A4, SLC38A11, TMEM120B, TNR, TRIM59, TXNRD3, VIRMA

Predicted targets, score 90 to 100 (11):
- LRRC47 (leucine rich repeat containing 47)
- LIN28B (lin-28 homolog B)
- DRP2 (dystrophin related protein 2)
- PLXDC1 (plexin domain containing 1)
- PRDM15 (PR/SET domain 15)
- ARHGEF16 (Rho guanine nucleotide exchange factor 16)
- MAP3K13 (mitogen-activated protein kinase kinase kinase 13)
- CHST3 (carbohydrate sulfotransferase 3)
- LEUTX (leucine twenty homeobox)
- ZBTB42 (zinc finger and BTB domain containing 42)
- IPMK (inositol polyphosphate multikinase)

Transcript models since retired from RefSeq, score 80 or more (29):
- XM_004947994
- XM_015277147
- XM_015277148
- XM_015277149
- XM_015277150
- XM_015277151
- XM_015277153
- XM_015277154
- XM_015277155
- XM_015277156
- XM_015277159
- XM_015277456
- XM_015279660
- XM_015279663
- XM_015281943
- XM_015281944
- XM_015281945
- XM_015281946
- XM_015281947
- XM_015285099
- XM_015288813
- XM_015296774
- XM_015296777
- XM_015296778
- XM_015296779
- XM_015296780
- XM_015296781
- XM_015297325
- XM_015298210
